PD085811
Homo sapiens, Probes & Drugs

Targets (4):
- SSTR4 (somatostatin receptor 4): biochemical pActivity 9.08
- SSTR3 (somatostatin receptor 3): biochemical pActivity 6.12
- SSTR2 (somatostatin receptor 2): biochemical pActivity 6.09
- SSTR5 (somatostatin receptor 5): biochemical pActivity 6.2
